Organism: Sus scrofa
Source: Gene Ontology annotations
Aspect: biological process
Evidence codes: IEA electronic annotation

Genes annotated directly (2):
- PRKCG (protein kinase C gamma): involved in, IEA
- SLC1A1 (solute carrier family 1 member 1): involved in, IEA

Further genes annotated to more specific terms (2):
- PPP1R9B (protein phosphatase 1 regulatory subunit 9B)
- OPRM1 (opioid receptor mu 1)

GO term: response to morphine
Any process that results in a change in state or activity of a cell or an organism (in terms of movement, secretion, enzyme production, gene expression, etc.) as a result of a morphine stimulus. Morphine is an opioid alkaloid, isolated from opium, with a complex ring structure.
Identifier: GO:0043278
Parent terms: is a response to isoquinoline alkaloid
Child terms with annotated genes: cellular response to morphine (2)
